18565887-TableA10
Homo sapiens, Enrichr library GeneSigDB

Study: PMID:18565887
Set type: gene signatures transcribed from tables of published papers
Resource: https://pubmed.ncbi.nlm.nih.gov/22110038/

Genes (9):
- EGFR (epidermal growth factor receptor)
- EMILIN3 (elastin microfibril interfacer 3)
- EYA2 (EYA transcriptional coactivator and phosphatase 2)
- LHFPL6 (LHFPL tetraspan subfamily member 6)
- MASP1 (MBL associated serine protease 1)
- PDZD2 (PDZ domain containing 2)
- SEC61G (SEC61 translocon subunit gamma)
- SHOX2 (SHOX homeobox 2)
- SOCS2 (suppressor of cytokine signaling 2)
